Organism: Rattus norvegicus
Source: Gene Ontology annotations
Aspect: molecular function
Evidence codes: IBA biological aspect of ancestor; IDA direct assay; IEA electronic annotation; ISO sequence orthology; ISS sequence or structural similarity

Genes annotated directly (2):
- Adprs (ADP-ribosylserine hydrolase): enables, IEA; IBA; ISO
- Parg: enables, IDA PMID:12858335; IEA; ISS; IBA; 1 more

GO term: poly(ADP-ribose) glycohydrolase activity
Catalysis of the hydrolysis of poly(ADP-ribose) at glycosidic (1''-2') linkage of ribose-ribose bond to produce free ADP-ribose.
Identifier: GO:0004649
Parent terms: is a hydrolase activity, hydrolyzing O-glycosyl compounds
